# Runx3 (runt related transcription factor 3) (part 4 of 4)

Organism: Mus musculus
Source: UniBind robust binding sites
Method: ChIP-seq peaks with a well-placed motif match, within 1000 bases of a transcription start site; from most of the collection's experiments

Genes with a site, most supported first, continued:
Dxo, Whr1, Zbtb12, C2, Hspa1b, ENSMUSG00000073415, ENSMUSG00000096022, Ly6g6d, Csnk2b, Gpank1, Prrc2a, Gm17705, Tnf, Gm16181, Ddx39b, Gm22589, H2-D1, H2-Q4, ENSMUSG00000079505, H2-Q10, Cchcr1, Tcf19, Gtf2h4, Ddr1, ENSMUSG00000086867,
ENSMUSG00000092219, Gm20442, Flot1, Mdc1, Nrm, Ppp1r18, ENSMUSG00000087443, Dhx16, Atat1, Abcf1, Gnl1, Prr3, ENSMUSG00000092368, H2-T23, H2-T13, ENSMUSG00000092457, Gm20391, ENSMUSG00000092317, Trim39, Trim26, Ppp1r11, Gabbr1, H2-M3, ENSMUSG00000106106, Esp38,
9130008F23Rik, Cd2ap, Slc25a27, Cyp39a1, Aars2, Nfkbie, Gm25008, Ttbk1, Ppp2r5d, Pex6, Ubr2, Gm20517, Bysl, Med20, Gm9191, Gm18735, Kat2b, Pot1b, Zfp119a, Zfp959, Yju2, Gm16712, Fem1a, Nrtn, Gtf2f1,
ENSMUSG00000109739, C3, Vav1, Fbxl17, Tmem232, Rab31, Twsg1, Akain1, ENSMUSG00000096988, Gm9320, ENSMUSG00000097154, Gm16519, Lpin2, Ypel5, Lclat1, Gm49881, Strn, Cebpzos, Prkd3, Rmdn2, Srsf7, Ttc39d, Gemin6, Sos1, ENSMUSG00000117375,
Cdkl4, Cox7a2l, ENSMUSG00000117393, ENSMUSG00000087710, Ppp1r21, Jcad, ENSMUSG00000117359, Gm18763, Cetn1, Colec12, Usp14, Abhd3, 4930563E18Rik, Mir1901, Gm49968, Riok3, Gm50063, Cabyr, Osbpl1a, Hrh4, Rnf138, Mapre2, Galnt1, Slc39a6, Elp2,
Mocos, Tpgs2, AW554918, Gm49980, Slc25a46, ENSMUSG00000092124, Sap130, Iws1, Gypc, Mir6361, Camk4, ENSMUSG00000097710, Reep5, Etf1, Ctnna1, ENSMUSG00000100320, C330008A17Rik, Pcdhgb5, Rell2, Gm23205, Ndfip1, ENSMUSG00000099111, ENSMUSG00000099157, Spry4, ENSMUSG00000118257,
Fgf1, Arhgap26, Gm15334, Rbm27, Gm4013, Pggt1b, Dtwd2, Gm16283, Hsd17b4, Zfp608, Gm4221, Prrc1, Slc12a2, Slc27a6, Isoc1, Rbm22, Rps14, Ndst1, Csnk1a1, Mir145a, Wdr7, ENSMUSG00000118163, Malt1, Gm50118, Chmp1b,
Gm50169, Spire1, Ptpn2, Ldlrad4, Rnmt, Mims1, Gm30641, Mbd2, Mex3c, Me2, Cxxc1, ENSMUSG00000076229, ENSMUSG00000117754, Rpl17, Snord58b, BC031181, Gm50313, Zbtb7c, ENSMUSG00000118294, Pias2, 4931439C15Rik, Slc66a2, Ctdp1, Gm50209, Gm50211,
Cndp2, Timm21, Fbxo15, Dok6, Cpt1a, Chka, ENSMUSG00000082848, Cdk2ap2, Pitpnm1, Ptprcap, Clcf1, ENSMUSG00000117873, ENSMUSG00000117718, Grk2, Bbs1, Brms1, Rin1, 4930481A15Rik, Efemp2, Cfl1, Gm16538, Scyl1, Frmd8, Pola2, Gm10814,
Capn1, Kcnk4, Plcb3, Ppp1r14b, Otub1, Rcor2, Mark2, Spindoc, ENSMUSG00000099923, Gm18842, ENSMUSG00000118280, Wdr74, Mir6992, Gm50139, Uqcc3, Snora57, 1810009A15Rik, Mir5136, Gm49416, Mta2, Asrgl1, ENSMUSG00000024658, Gm50345, Rab3il1, Myrf,
Tmem216, Pepf, Mrpl16, Or10q3, ENSMUSG00000086213, Mir496b, Vps13a, ENSMUSG00000046388, Gcnt1, Carnmt1, Rorb, Anxa1, C730002L08Rik, ENSMUSG00000118047, Smc5, Smarca2, Rfx3, Plpp6, Spata6l, ENSMUSG00000117964, Brd10, Uhrf2, Sgms1, Papss2, Ankrd22,
Fas, Ifit3b, Gm32081, Hectd2, Btaf1, Exoc6, Myof, Lgi1, Slc35g1, Hells, Sorbs1, Gm16027, Ccnj, Tll2, Arhgap19, Rrp12, Gm46644, Got1, Erlin1, Chuk, Bloc1s2, Gm50323, Ndufb8, Hif1an, Npm3,
Gm15491, Psd, Mir146b, Actr1a, Trim8, As3mt, Gm19557, Stn1, Slk, Cfap43, Cfap58, 1700001K23Rik, Gm50402, Pdcd4, Acsl5, Habp2, Fhip2a, B230217O12Rik, Trub1, Atrnl1, Pdzd8, ENSMUSG00000110210, ENSMUSG00000043623, Fam204a, Zfp950,
Nmt2, Fam107b, Gm13185, Frmd4a, Usp6nl, ENSMUSG00000118578, Celf2, Gm13219, Gm13256, ENSMUSG00000102196, Gm37881, Pter, C1ql3, Plxdc2, Dnajc1, Commd3, Bmi1, 4930447M23Rik, Otud1, Gm13357, Psd4, Ehmt1, Zmynd19, Dph7, Nsmf,
ENSMUSG00000092845, Man1b1, Dpp7, Fut7, C8g, Fbxw5, ENSMUSG00000083043, Rabl6, Lcn6, Ubac1, Gpsm1, Sec16a, 0610009E02Rik, Cacfd1, Vav2, Brd3os, Gm25541, Gm13421, Pierce1, Mrps2, Gtf3c5, Gm13385, Med27, Rapgef1, Gm13547,
Gle1, Sptan1, Set, Lrrc8a, ENSMUSG00000100747, ENSMUSG00000084143, Tor1a, Fnbp1, Ncs1, Fubp3, LOC139307843, ENSMUSG00000050592, Golga2, Dnm1, Lrsam1, Rpl12, Slc2a8, Ralgps1, Gm13448, Gsn, ENSMUSG00000106994, ENSMUSG00000087187, Ptgs1, Pdcl, ENSMUSG00000077351,
ENSMUSG00000105844, Zeb2, Gm13479, 1700057H21Rik, Ermn, ENSMUSG00000053472, Wdsub1, Baz2b, ENSMUSG00000086603, Rbms1, Tank, Ifih1, Galnt3, Gm28638, Ttc21b, Scn7a, Cers6, Bbs5, Phospho2, Cfap210, Mettl5, ENSMUSG00000085735, Ubr3, Gm13632, Dcaf17,
Mettl8, Cdca7, Rbm45, Osbpl6, Gm37004, ENSMUSG00000081801, Fam171b, Zswim2, Ypel4, Ube2l6, Timm10, Or4b1d, Mtch2, Ptpmt1, ENSMUSG00000091037, Psmc3, Gm13778, Ddb2, Ambra1, Pex16, Tspan18, Accs, Hsd17b12, Prr5l, ENSMUSG00000083306,
Tcp11l1, Eif3m, Pax6, Arl14ep, Mettl15, Kif18a, Ccdc34, Slc12a6, ENSMUSG00000096764, Cdin1, Gm13977, Meis2, G630016G05Rik, ENSMUSG00000086328, ENSMUSG00000099470, Fsip1, 1700054M17Rik, Gpr176, Eif2ak4, Bmf, Disp2, Ccdc32, Knl1, Chac1, Rpap1,
Tyro3, Cdan1, Ubr1, ENSMUSG00000105465, Mapda, Lcmt2, Trp53bp1, Map1a, Ckmt1, Ell3, Serf2, Gm22953, Hypk, Serinc4, Golm2, Gm14019, Mageb3, Eif3j1, Sord, Spata5l1, Slc30a4, Ciao1, Tmem127, Stard7, ENSMUSG00000103957,
Adra2b, Fahd2a, Kcnip3, Mtln, Gm14009, Gm14010, Gm29010, Mertk, Gm14029, Ubox5, Fastkd5, Itpa, Slc4a11, Dnaaf9, Pank2, ENSMUSG00000083671, Lamr1-ps1, Slc23a2, Gm14051, Mkks, Slx4ip, Gm56450, Jag1, Ism1, Banf2,
Ovol2, ENSMUSG00000084837, Slc24a3, Gm11759, Thbd, Nxt1, Gm14140, Zfp1001, Acss1, E130215H24Rik, Nsfl1c, Tmem74b, Sox12, H13, Id1, Ttll9, Tspyl3, Efcab8, Bpifb4, 1700003F12Rik, Zfp341, ENSMUSG00000097602, Chmp4b, Itch, Map1lc3a,
Edem2, Mmp24, Cpne1, Rbm12, Gm28036, Phf20, Cnbd2, Scand1, Aar2, Dlgap4, Rab5if, 5430405H02Rik, Rpn2, Mroh8, Manbal, Src, Gm25129, Ralgapb, Top1, Plcg1, L3mbtl1, Ift52, Tox2, Oser1, ENSMUSG00000099632,
Serinc3, 0610039K10Rik, Ywhab, Tomm34, Slpi, Dbndd2, Ctsa, Neurl2, Zfp335, Zfp335os, Slc12a5, Ocstamp, Cse1l, Ddx27, Rnf114, Spata2, Pfdn4, Gm16796, Aurka, Cstf1, Pmepa1, Pmepa1os, Vapb, Atp5f1e, Taf4,
4921531C22Rik, Adrm1, Lama5, Slco4a1, Mrgbp, Slc17a9, Ythdf1, Rtel1, Tpd52l2, Pkia, Zc2hc1a, Hey1, Tpd52, C030034L19Rik, Gm6236, E2f5, Ythdf3, Gm29137, Tbl1xr1, Gm43672, Mir3092, Pld1, Gm15462, Prkci, Skil,
Zfp639, Dcun1d1, ENSMUSG00000085655, Zfp267, Il2, Fgf2, Afg2a, Nudt6, Gm43820, ENSMUSG00000105359, Ankrd50, 1700017G19Rik, Plk4, Mfsd8, Abhd18, Pgrmc2, ENSMUSG00000103491, Gm37199, 4930577N17Rik, Gm5103, Naa15, ENSMUSG00000104166, Gm37170, Ufm1, Exosc8,
Alg5, Rfxap, Spart, Gm21954, Commd2, Pfn2, Siah2, 4930593A02Rik, ENSMUSG00000036381, Gm37488, B430305J03Rik, Gm26850, Lekr1, Shox2, Trim59, Kpna4, B3galnt1, Golim4, Ppid, Ctso, Asic5, Mnd1, Trim2, Fhdc1, ENSMUSG00000074513,
Dclk2, ENSMUSG00000093230, Prcc, Hdgf, Mrpl24, Slc25a44, Lmna, Gm43714, Syt11, ENSMUSG00000078684, Gon4l, Fdps, ENSMUSG00000105204, Zbtb7b, Cks1b, Shc1, Pbxip1, Pmvk, Gm55835, Il6ra, Gm42809, Hax1, Gm19710, Rab13, Rps27,
Jtb, Snapin, S100a4, S100a11, Psmb4, Mindy1, Setdb1, Ca14, Anp32e, Plekho1, H2bc21, H3c15, H2ac19, Gm20632, ENSMUSG00000106587, H2ac18, Gm20634, ENSMUSG00000105610, ENSMUSG00000064796, Terc, ENSMUSG00000094812, Lix1l, Rpl21-ps11, Acp6, Man1a2,
Trim45, Ttf2, Cd101, Vangl1, ENSMUSG00000089916, Nras, Dennd2c, Gm43149, Hipk1, Ptpn22, Rsbn1, Phtf1, Phtf1os, ENSMUSG00000088016, Magi3, Slc16a1, Ppm1j, St7l, Capza1, Gm43329, ENSMUSG00000000562, ENSMUSG00000074344, Gm53046, Cimap3, ENSMUSG00000106093,
Dram2, Cept1, Gm43070, Gm43745, Cyb561d1, Cfap276, Elapor1, Clcc1, Eeig2, Slc25a24, Gm19391, Prmt6, ENSMUSG00000105509, Gm19147, S1pr1, Gm9889, Dph5, A930005H10Rik, Extl2, Slc30a7, Cdc14a, Rtca, Slc35a3, Rwdd3, ENSMUSG00000106455,
Abcd3, ENSMUSG00000057359, Mir760, ENSMUSG00000105057, Gm43288, Prss12, ENSMUSG00000105784, Gm43006, Alpk1, Fam241a, Pitx2, Mcub, Rpl34, Gm42997, Gm43522, ENSMUSG00000106095, Hadh, Ints12, Gstcd, Cxxc4, Cenpe, Ube2d3, 4930539J05Rik, Bank1, Gm42822,
ENSMUSG00000106439, H2az1, ENSMUSG00000105676, ENSMUSG00000088932, Lamtor3, Gm43689, Stpg2, Gbp2, Gm24728, Znhit6, 2410004B18Rik, Gm10287, ENSMUSG00000105797, Dnajb4, Usp33, St6galnac3, Acadm, Wls, Plag1, Chchd7, Penk, ENSMUSG00000085996, Ubxn2b, Tox, Chd7,
ENSMUSG00000085558, Cfap418, ENSMUSG00000106355, Ndufaf6, Ccne2, Virma, Rad54b, Gem, Tmem64, Decr1, Wwp1, Tstd3, Coq3, Fbxl4, ENSMUSG00000046219, Gm11906, Manea, Ankrd6, Rragd, Rars2, Orc3, Rigi, Ndufb6, Dnaja1, Mir207,
ENSMUSG00000095871, Bag1, Chmp5, Rpp25l, Tesk1, Glipr2, 1700055D18Rik, Polr1e, Exosc3, Xpa, Alg2, Sec61b, Nr4a3, Stx17, Baat, Lexis1, Slc44a1, Fsd1l, Fktn, ENSMUSG00000085654, D630039A03Rik, Txn1, Ecpas, Zkscan16, Dnajc25,
ENSMUSG00000092345, Ugcg, Snx30, Wdr31, Akna, Kdm4c, ENSMUSG00000085482, Zdhhc21, Snapc3, Psip1, Cntln, Plin2, Rps6, Hacd4, Gm13286, ENSMUSG00000086074, Mir31, Gm49890, Mtap, Cdkn2a, Gm12610, Caap1, Ift74, Jun, Hook1,
9530080O11Rik, Pgm1, Gm12801, 0610043K17Rik, Ak4, Dynlt5, Pars2, Yipf1, Lrp8, ENSMUSG00000028612, Cpt2, Scp2, Zyg11b, Shisal2a, Zfyve9, Txndc12, Osbpl9, 9630013D21Rik, Cdkn2c, Gm24045, Faah, ENSMUSG00000082592, Mast2, Tmem69, Urod,
Hectd3, Rps8, Gm26330, Snord55, ENSMUSG00000096280, Hyi, ENSMUSG00000086683, P3h1, AU022252, Ppih, Foxj3, Frg2f1, Cited4, Zmpste24, Ppt1, Cap1, Ndufs5, Utp11, Sf3a3, Gm12915, Gnl2, Oscp1, Eva1b, Mnmip1, Thrap3,
Adprs, Ago3, Ago4, Clspn, 5730409E04Rik, Sfpq, Gja4, Zscan20, Phc2, Rnf19b, 1700086P04Rik, Yars1, S100pbp, Zbtb8a, Hdac1, Lck, Ccdc28b, Kpna6, Tmem39b, Gm12967, ENSMUSG00000099322, Ptp4a2, Pef1, Pum1, Snord85,
Laptm5, Ptpru, ENSMUSG00000077323, Gm28872, Trnau1ap, Rcc1, Snora73a, Snhg3, Gm24762, Smpdl3b, Stx12, Gm13033, Tmem222, Trnp1, Gm22523, Man1c1, Runx3, ENSMUSG00000086884, ENSMUSG00000087270, Fuca1, Hp1bp3, Ddost, Pink1, ENSMUSG00000098364, Tmco4,
Micos10, Gm16287, Akr7a5, Slc66a1, Ubr4, ENSMUSG00000086159, Rcc2, 4930515B02Rik, Sdhb, Atp13a2, Necap2, Cplane2, ENSMUSG00000103366, Zbtb17, Plekhm2, Casp9, Gm13059, Fhad1, 4930455G09Rik, Prdm2, Pramel12, Vps13d, Tnfrsf8, Zfp268, Zfp984,
Gm20707, Zfp933, Miip, Fv1, Mfn2, Plod1, 2510039O18Rik, Mthfr, Clcn6, ENSMUSG00000078494, Mad2l2, Fbxo44, Fbxo2, Ubiad1, Exosc10, Srm, Tardbp, Dffa, Cenps, Ctnnbip1, Gm24381, Gm13065, Eno1, Park7, Tnfrsf9,
Gm23405, Vamp3, Thap3, Zbtb48, Tnfrsf25, ENSMUSG00000098385, Icmt, ENSMUSG00000090057, Nphp4, Trp73os, Wrap73, Arhgef16, Tnfrsf14, Prkcz, Gnb1, Cdk11b, Gm16023, Fndc10, Isg15, Plekhn1, Noc2l, Gm42435, Pex1, Rbm48, Mterf1b,
Cldn12, Steap1, Tmem243, A630072M18Rik, Psmc2, Dnajc2, ENSMUSG00000088359, Gm43566, Klhl7, Kcnh2, Fastk, Tmub1, ENSMUSG00000105858, Agap3, 1700096K18Rik, Il6, Tyms, Selenoi, Slc35f6, Mir5625, Dpysl5, Mapre3, ENSMUSG00000106229, Tmem214, Agbl5,
Slc5a6, Atraid, Mpv17, Gpn1, ENSMUSG00000107142, Rbks, Babam2, Gm43811, Gm10463, ENSMUSG00000107277, Pisd, Ctbp1, Nicol1, Gm43459, Zfyve28, Cfap99, Rnf4, Fam193a, Add1, ENSMUSG00000085166, Rgs12, Sh3tc1, Sorcs2, Man2b2, Gm26647,
Crmp1, Otop1, Zfp518b, Hs3st1, Gm7854, Fbxl5, Gm43182, Gm42555, Cd38, Tapt1, Gm42984, ENSMUSG00000105224, Med28, Pi4k2b, Gm40304, Stim2, Pcdh7, 4932441J04Rik, 5830416I19Rik, Pgm2, Tbc1d1, Gm43837, Klf3, ENSMUSG00000097640, ENSMUSG00000106205,
Gm43627, Smim14, Gm43552, ENSMUSG00000107195, N4bp2, ENSMUSG00000106978, Rbm47, Gm26725, Gm43790, Atp8a1, Gm5108, Atp10d, Gm43717, Tec, Ociad1, Sgcb, Gm43799, Pdgfra, Gm42803, Tmem165, Polr2b, Noa1, Gm34648, Igfbp7, Adgrl3,
Epha5, Stap1, Csn1s1, Csn2, Rufy3, ENSMUSG00000088102, Cdkl2, Naaa, Sdad1, Cxcl9, Ccng2, Cxcl13, Gm33370, Gm33100, Prdm8, Vamp9, Hnrnpd, Plac8, Gm43510, Mrps18c, Helq, Gm43511, Abraxas1, Gm43514, 1700016H13Rik,
Hsd17b13, Spp1, Gm42793, Pkd2, Abcg3, Gm43302, Gbp6, Gbp11, Tgfbr3, Tmem175, Gak, Idua, Crlf2, ENSMUSG00000094409, Zfp932, ENSMUSG00000097863, Gm35315, Fbrsl1, Gm42596, Gm42778, Gm42489, Srrd, Hps4, ENSMUSG00000104576, Gm43335,
Ssh1, Ung, Kctd10, Ube3b, Mmab, Mvk, Ankrd13a, 4930515G01Rik, Oasl2, Oasl1, Gm13822, Unc119b, ENSMUSG00000081282, Rab35, 1110006O24Rik, Prkab1, ENSMUSG00000090728, Ksr2, ENSMUSG00000098072, Hrk, Med13l, Gm10390, Plbd2, Ddx54, Rita1,
Oas1c, Oas1b, Tmem116, Erp29, Atxn2, Mir7031, ENSMUSG00000104872, Cux2, Ppp1cc, Anapc7, Anapc5, Gm44574, Setd1b, Gm42907, Kntc1, Rsrc2, Hip1r, Abcb9, Pitpnm2, Cdk2ap1, Snrnp35, Gtf2h3, Eif2b1, Zfp664, Gm32585,
Bri3bp, Slc15a4, Gm43474, Sfswap, ENSMUSG00000104873, Mmp17, Zfp11, Cct6a, Sumf2, Chchd2l2, Gusb, Asl, Kctd7, Rcc1l, B230377A18Rik, Rfc2, Abhd11, Baz1b, Fzd9, Ssc4d, Fis1, ENSMUSG00000098131, Serpine1, ENSMUSG00000106190, Ache,
Gm42456, Ufsp1, Mir8116, Srrt, ENSMUSG00000106237, Epo, ENSMUSG00000090873, Tfr2, Sp110-ps2, Mepce, Zcwpw1, Pilrb1, Zscan21, Zfp113, Cops6, Ap4m1, Mcm7, Cnpy4, Taf6, Pdgfa, Psmg3, Gm26938, Gm43195, Chst12, Amz1,
Wipi2, Tnrc18, Kdelr2, Gm20635, Usp42, Ccz1, ENSMUSG00000093856, Bhlha15, Tecpr1, Gm43267, Gm15708, Zkscan14, Cdk8, Rpl21, Gtf3a, Urad, D5Ertd605e, Ubl3, Gm15408, Hmgb1, Hsph1, N4bp2l2, ENSMUSG00000106734, Casd1, Sgce,
Peg10, Gm43961, Rnps1-ps, ENSMUSG00000088118, Foxp2, 4930524B17Rik, Lrrc4, Garin1b, Flnc, Strip2, Smkr-ps, Nrf1, Rncr4, Mir29b-1, Mir29a, Gm27019, Podxl, Akr1b1, Akr1b10, Agbl3, Gm43748, Creb3l2, Clec2l, Hipk2, Parp12,
4930599N23Rik, Slc37a3, Ndufb2, Gm16272, Braf, Mrps33, Trbv23, Ezh2, Rny3, ENSMUSG00000094557, Zfp786, Zfp783, Zfp777, ENSMUSG00000092928, Zfp467, Gimap4, Pals2, Gsdme, Gm15054, Hibadh, Gm24355, Creb5, Gm16499, ENSMUSG00000087670, Mturn,
Gm28402, Vmn1r5, Vmn1r6, Herc6, Gm25726, Vmn1r31, Gm31520, Vmn1r34, ENSMUSG00000104819, Eif2ak3, Rpl34-ps1, Reep1, Mrpl35, Immt, Gm44771, St3gal5, Usp39, 0610030E20Rik, Vamp5, Vamp8, Sh2d6, Capg, Gm38114, Tcf7l1, Tmsb10,
Gm32591, Wbp1, 1700003E16Rik, Wdr54, Paip2b, Exoc6b, Spr, Gm7542, Add2, Gm44089, Tgfa, C87436, Gfpt1, Gm44417, Cnbp, ENSMUSG00000107798, Rab7, Gm44204, Plxna1, Txnrd3, Iqsec1, Slc6a6, Ccdc174, Gm44712, Mrps25,
Rbsn, ENSMUSG00000045095, Lrig1, Kbtbd8, ENSMUSG00000085413, Suclg2, Gm20696, Eif4e3, Rad18, Srgap3, Gm44081, Ogg1, Gm15492, Creld1, Gm43963, Hrh1, Mkrn2os, Mkrn2, Zfand4, Gm44103, Zfp422, Rasgef1a, Zfp248, Fbxl14, Mical3,
Tuba8, Gm44148, ENSMUSG00000108090, C3ar1, Clec4a1, C1ra, Cdca3, Usp5, Gapdh, 4930417O13Rik, Tnfrsf1a, ENSMUSG00000107368, Cracr2a, Tulp3, Gm26770, Klrb1c, Cd69, Gm44251, Magohb, Gm44958, Borcs5, Crebl2, Gm19434, Wbp11, Gm44069,
Strap, Dera, Plekha5, Recql, Golt1b, Kcnj8, Gm22792, Irag2, Etfrf1, Dnai7, Kras, Gm15706, ENSMUSG00000087277, Gm44428, Gm43909, Gm44086, Itpr2, Tm7sf3, Med21, Stk38l, Bmal2, Ppfibp1, Klhl42, Ccdc91, ENSMUSG00000072660,
Ergic2, 4732416N19Rik, Dennd5b, Resf1, Bicd1, Myadm, Tfpt, Prpf31, Ttyh1, ENSMUSG00000108392, Tmem150b, Tmem238, Zfp628, Fiz1, Zfp865, Zfp444, Gm45069, Zfp667, Zfp583, Peg3, Zfp418, ENSMUSG00000098900, ENSMUSG00000110105, Zik1, Zscan18,
ENSMUSG00000109594, Rps5, Zfp324, Nop53, ENSMUSG00000093249, Napa, Ccdc9, Zc3h4, Tmem160, Gm44589, Gm24708, Strn4, Fkrp, Pnma8c, Psg16, Mill2, ENSMUSG00000074355, ENSMUSG00000086533, Dmwd, Six5, Rtn2, A930016O22Rik, Exoc3l2, Gemin7, Apoc2,
Lncob1, Nectin2, Bcam, Gm26600, Zfp235, Zfp94, ENSMUSG00000088354, Gm4598, Pafah1b3, Ceacam2, Hnrnpul1, Rab4b, Blvrb, Sertad1, Pld3, 2310022A10Rik, Psmc4, Supt5, Gm44710, Lrfn1, Mrps12, Gm44702, Ggn, Psmd8, Zfp84,
Zfp940, Gm26554, Zfp27, Mir7668, Zfp260, Zfp382, Zfp146, Gm5113, Gm26810, Alkbh6, Igflr1, Zbtb32, Upk1a, Rbm42, Ffar2, ENSMUSG00000100029, Lsr, Fam187b, Fxyd5, Fxyd1, Scn1b, Uba2, ENSMUSG00000108737, Kctd15, Cep89,
Faap24, Pdcd5, Dpy19l3, Uri1, Zfp788, Zfp141, Zfp975, Cldnd2, Etfb, Etfbl, Cd33, Klk8, 2310002F09Rik, Napsa, Akt1s1, Tbc1d17, Mir707, Fuz, ENSMUSG00000109111, Nosip, Prrg2, Mir7055, Kash5, Dkkl1, Lin7b,
ENSMUSG00000109602, Kdelr1, Emp3, Abcc6, ENSMUSG00000094229, Saal1, Gm5331, Ldha, Zdhhc13, Gm2788, Slc17a6, Gm44510, Atp10a, 9330162G02Rik, Gm32633, Mtmr10, Gm45212, Nsmce3, Lrrk1, Adamts17, Mctp2, Rgma, A730056A06Rik, Slco3a1, Gm44695,
Mrps11, Mrpl46, Det1, ENSMUSG00000108791, Gm37608, Kif7, Idh2, Ngrn, Prc1, Unc45a, ENSMUSG00000091989, Gm15880, Gm44967, Ndufs6b, Rps17, Cpeb1, Whamm, 3110040N11Rik, Gm45016, Gm10160, Gm45014, Hdgfl3, ENSMUSG00000084462, 4933406J10Rik, Tlnrd1,
Mesd, Gm49493, Cemip, Gm44933, Tmem135, Gm44995, Gm44996, Prss23, Me3, ENSMUSG00000092071, Gm44861, Picalm, 2310010J17Rik, Gm45223, Ccdc89, Tmem126b, Dlg2, Pcf11, Gm44633, Nars2, Gab2, Usp35, Kctd21, Alg8, Rsf1,
Aamdc, Lrrc32, ENSMUSG00000109149, Gm23479, Map6, Gm26705, Rps3, Snord15a, Slco2b1, Or2at4, Kcne3, Plekhb1, Atg16l2, Arap1, ENSMUSG00000110239, ENSMUSG00000110301, ENSMUSG00000073985, Anapc15, Lamtor1, Tomt, Gm57190, Rrm1, Trim21, Trim68, Or51d1,
Or51e1, Trim12a, Gm15133, Trim12c, Or52u1, Apbb1, Arfip2, ENSMUSG00000089847, Gm45799, Eif3f, Tmem9b, 4930431P19Rik, Ipo7, Gm45819, Galnt18, Usp47, Pde3b, 4933406I18Rik, Plekha7, Nucb2, Coq7, Thumpd1, Ldaf1, ENSMUSG00000109445, E130201H02Rik,
Uqcrc2, Gm45112, Mosmo, ENSMUSG00000097343, Gm15774, ENSMUSG00000053081, Usp31, Arhgap17, Il4ra, Nfatc2ip, Eif3c, Aldoa, Gm57854, Mvp, Pagr1a, Pagr1b, ENSMUSG00000108617, ENSMUSG00000000486, Zfp764l1, Zfp764, Rnf40, Cfap119, Setd1a, Stx4a, Zfp668,
Gm21974, Vkorc1, Prss36, Itgax, Armc5, Zfp696, Rusf1, Ate1, Gm44647, Plekha1, ENSMUSG00000086108, Nkx1-2, Lhpp, Mki67, Glrx3, Cfap46, Gm16201, Or12j3, ENSMUSG00000110355, B4galnt4, Irf7, Gatd1, Mob2, Dusp8, ENSMUSG00000109958,
Ctsd, Lsp1, Tssc4, Kcnq1ot1, Tnfrsf26, E230032D23Rik, Nadsyn1, Cttn, Gm14376, LTO1, Bc1, Camsap3, Xab2, Pet100, Fcor, Gm39121, Gm6410, Shcbp1, ENSMUSG00000108941, Efnb2, ENSMUSG00000040467, Gm44956, ENSMUSG00000085573, Rab20, ENSMUSG00000096957,
Naxd, Cars2, Ankrd10, Mir7238, Gm45560, Gm15349, Cul4a, Pcid2, Lamp1, Slc9d1, Dcun1d2, ENSMUSG00000107742, Tfdp1, Coprs, Tdrp, ENSMUSG00000098322, Xkr5, Gm21769, 6820431F20Rik, 2610005L07Rik, ENSMUSG00000095766, Gm21092, Ckap2, Slc25a15, 1810012K16Rik,
Gm45452, Ikbkb, Kat6a, Gm45555, Ank1, Gpat4, ENSMUSG00000103925, Gm45342, Plpp5, Lsm1, Bag4, Ash2l, Gm45371, ENSMUSG00000109953, Ppp2cb, Leprotl1, Gm16793, Lonrf1, Gm6213, Zdhhc2, Asah1, Frg1, Ccdc110, Ufsp2, Cfap96,
Snx25, Gm15634, Cfap97, Casp3, Primpol, Irf2, Gm16675, Spcs3, Mfap3l, ENSMUSG00000109930, Sh3rf1, Nat3, Csgalnact1, Zfp930, Gm10033, Zfp964, Atp13a1, Lpar2, Ndufa13, Tssk6, Yjefn3, Tmem161a, ENSMUSG00000110052, Uba52, Isyna1,
Lsm4, Rab3a, Ankle1, Ano8, Unc13a, Zfp961, Ap1m1, Klf2, ENSMUSG00000083922, Cherp, Smim7, ENSMUSG00000093276, Large1, Mcm5, Arhgap10, ENSMUSG00000097882, Prmt9, Anapc10, Abce1, Gypa, Smarca5, Dnajb1, Adgre5, Samd1, Brme1,
Cc2d1a, Ier2, Gm50464, G430095P16Rik, ENSMUSG00000003812, Mast1, Rtbdn, ENSMUSG00000118643, Hook2, Dhps, Man2b1, 4921524J17Rik, 1700051O22Rik, Itfg1, Phkb, Cnep1r1, ENSMUSG00000055968, Tent4b, Nkd1, Snx20, Aktip, Gm45662, Rpgrip1l, Fto, Amfr,
Nudt21, Ogfod1, Bbs2, Mt2, Gm45774, Nlrc5, ENSMUSG00000097194, Ciapin1, Coq9, Adgrg1, Adgrg3, Kifc3, Cfap263, Ndrg4, Setd6, Cmtm4, Gm45843, Pdp2, Cbfb, B3gnt9, E2f4, Zdhhc1, Hsd11b2, Ripor1, Enkd1,
4933405L10Rik, Esrp2, 1810019D21Rik, Slc7a6, Zfp90, Vps4a, Gm16208, Pdf, ENSMUSG00000102271, Nob1, Cog4, Sf3b3, Ddx19a, Mlkl, Mir1957b, Znrf1, Gm15655, Cdyl2, Gcsh, Pkd1l2, Usp10, ENSMUSG00000092329, Crispld2, Clmb, Irf8,
Map1lc3b, ENSMUSG00000097812, Zfp469, Cyba, Aprt, Trappc2l, Galns, Cpne7, Chmp1a, Spata33, Gm38092, 2310022B05Rik, Fsaf1, Gnpat, Egln1, Disc1, Gm16237, Ntpcr, Tarbp1, Rbm34, Itgb1, Vstm5, Gm25791, Gm24455, Gm24299,
ENSMUSG00000106649, Gm24339, ENSMUSG00000077506, 4930540M03Rik, Zfp560, ENSMUSG00000110910, Fbxl12, Ubl5, Olfm2, Shfl, Dnmt1, S1pr2, Icam1, Icam4, Icam5, Mir1900, Gm47079, ENSMUSG00000097439, Slc44a2, Gm39302, Carm1, Spc24, Dock6, Ccdc159, Tmem205,
Prkcsh, Odad3, Zfp653, Gm16845, Gm49318, Pigyl, 1810064F22Rik, ENSMUSG00000110759, Herpud2, Gm29642, Septin7, Gm48272, Gm48673, Zbtb44, ENSMUSG00000111673, Gm18226, Kcnj1, Gm27201, Tirap, Srpra, Foxred1, Rpusd4, Sir2l1, Ddx25, Pus3,
Chek1, Fez1, Siae, ENSMUSG00000086360, 4930546K05Rik, Tbcel, Nectin1, Gm20444, Rnf26, Gm26737, Gm49380, Hinfp, Hyou1, ENSMUSG00000111088, Bcl9l, Tmem25, Gm48702, Cd3d, Cd3e, Jaml, Mir7087, Gm47544, Ttc12, Ppp2r1b, Mir34b,
Mir34c, Btg4, Pou2af1, Rab39a, Skic8, Fbxo22, Etfa, Pstpip1, ENSMUSG00000097111, Gm37842, Hmg20a, Peak1, Gm47237, ENSMUSG00000110930, Ptpn9, ENSMUSG00000074284, Neil1, Prmt2ip, Gm17231, Ubl7, Cyp11a1, Gm16130, Gm47271, Adpgk, Gm20275,
Lrrc49, 4933433G08Rik, Kif23, Gm48855, Ints14, Igdcc4, Parp16, Pdcd7, Gm55596, Dapk2, Herc1, Ca12, Aph1b, ENSMUSG00000059237, Rps27l, Vps13c, Gm19987, Gm18587, Gm4978, Bnip2, Myo1e, Polr2m, Gm6018, Tcf12, Gm19353,
Mns1, Gm36948, Ccpg1, Pierce2, Pigb, Pigbos1, Myo5a, Tmod3, Hmgcll1, Gm26903, Lrrc1, ENSMUSG00000099094, Ddx43, ENSMUSG00000090724, Mto1, Gm17324, Slc17a5, Filip1, Myo6, Mei4, Irak1bp1, Gm37307, Ttk, Tent5a, Cyb5r4,
Gm47620, Syncrip, 4930524O08Rik, Ctsh, Tbc1d2b, Plscr4, Gm29395, ENSMUSG00000065346, C78334, ENSMUSG00000056418, Pik3cb, Dbr1, Stag1, Amotl2, Rab6b, Cdv3, 5830418P13Rik, Gm47328, Uba5, Acad11, ENSMUSG00000100346, Nudt16, ENSMUSG00000086296, Acy1, Abhd14b,
Dock3, ENSMUSG00000092963, Cish, Gm17040, Gm17041, Gnai2, Sema3f, Gm20661, Gmppb, Amigo3, Rhoa, Tcta, Qars1, Dalrd3, Wdr6, Nckipsd, Celsr3, ENSMUSG00000025646, Setd2, Ccdc12, Gm42470, Cripto, Pdcd6ip, Crtap, Dync1li1,
Gpd1l, Cmc1, Gm17399, Eomes, Acaa1a, Scn11a, Csrnp1, ENSMUSG00000111639, Xirp1, Gm47050, Gm24044, Rpl14, Higd1a, ENSMUSG00000111079, Snrk, Gm47126, 1110059G10Rik, Kif15, Exosc7, Zdhhc3, Lztfl1, Fyco1, Ccr1, Ccr2, 2010315B03Rik,
Clcn5, Gm14381, Wdr45, Gm45208, Pqbp1, Timm17b, Was, Ftsj1, Xk, Bcor, 5730405O15Rik, Gpr34, Slc9a7, Jade3, Cdk16, ENSMUSG00000092838, Mir5617, Uxt, A230072C01Rik, Zfp182, Septin6, Ndufa1, Rnf113a1, Lamp2, Sh2d1a,
Ocrl, Sash3, Gm15036, Stk26, Rap2c, Mbnl3, Hprt1, Arhgef6, Fmr1, ENSMUSG00000098736, Eola1, Mtmr1, Xlr4a, F8a, Rpl10, Plxna3, Mpp1, ENSMUSG00000048709, Rab39b, Gm25421, Pls3, ENSMUSG00000088278, Gk, Eif2s3x, Klhl15,
Msn, Ar, Igbp1, Dlg3, Nono, Ogt, Xist, Ftx, ENSMUSG00000099126, Abcb7, 5530601H04Rik, Atrx, Pgk1, Taf9b, ENSMUSG00000080380, Gpr174, Gm14936, Dach2, Klhl4, Pcdh19, Armcx2, Zmat1, Tmsb15a, Morf4l2, Rbm41,
Prps1, Mid2, Acsl4, Tmem164, Ammecr1, Gm15129, ENSMUSG00000081187, Mageh1, 9530051G07Rik, Ubqln2, Acot9, Sms, Mbtps2, Pdha1, Rbbp7, Piga, Gemin8, Trappc2, Rab9, Gm15261, Mid1, G530011O06Rik
